# PSKH1 (protein serine kinase H1)

Organism: Homo sapiens
Source: KEA3, HIPPIE library
Content: binding partners from HIPPIE

Interacting proteins (7):
SNTA1, HSP90AA1, HSP90AB1, NXF1, UNC119, RDH13, CDC6
